Organism: Rattus norvegicus
Source: Gene Ontology annotations
Aspect: biological process
Evidence codes: IBA biological aspect of ancestor; IEA electronic annotation; ISO sequence orthology; ISS sequence or structural similarity

Genes annotated directly (6):
- Hnf1b (HNF1 homeobox B): involved in, ISO
- Lhx1 (LIM homeobox 1): involved in, IEA; ISO
- Osr1 (odd-skipped related transcription factor 1): involved in, ISS; IBA; ISO
- Osr2 (odd-skipped related transcription factor 2): involved in, IBA; ISO
- Pax2 (paired box 2): involved in, ISO
- Pax8 (paired box 8): involved in, ISS; IEA; ISO

Further genes annotated to more specific terms (2):
Sec61a1, Sec61a2

GO term: pronephros development
The process whose specific outcome is the progression of the pronephros over time, from its formation to the mature structure. In mammals, the pronephros is the first of the three embryonic kidneys to be established and exists only transiently. In lower vertebrates such as fish and amphibia, the pronephros is the fully functional embryonic kidney and is indispensable for larval life.
Identifier: GO:0048793
Synonyms: pronephric kidney development
Parent terms: is a kidney development
Child terms with annotated genes: pronephric field specification (2); pronephric nephron development (3); pronephros morphogenesis (1)
